Organism: Homo sapiens
Source: miEAA, miRTarBase mature

microRNAs (42):
hsa-miR-26b-5p, hsa-miR-3606-3p, hsa-miR-302a-5p, hsa-miR-646, hsa-miR-424-5p, hsa-miR-568, hsa-miR-5692b, hsa-miR-223-5p, hsa-miR-20b-5p, hsa-miR-548e-5p, hsa-miR-106b-5p, hsa-miR-4660, hsa-miR-335-5p, hsa-miR-4524a-5p, hsa-miR-1277-5p, hsa-miR-497-5p, hsa-miR-548p, hsa-miR-6838-5p, hsa-miR-15a-5p, hsa-miR-513c-3p, hsa-miR-21-5p, hsa-miR-219a-2-3p, hsa-miR-4274, hsa-miR-503-5p, hsa-miR-16-5p,
hsa-miR-219b-3p, hsa-miR-519d-3p, hsa-miR-15b-5p, hsa-miR-22-3p, hsa-miR-195-5p, hsa-miR-615-3p, hsa-miR-17-5p, hsa-miR-186-5p, hsa-miR-20a-5p, hsa-miR-513a-3p, hsa-miR-5692c, hsa-miR-3163, hsa-miR-518a-5p, hsa-miR-93-5p, hsa-miR-527, hsa-miR-6736-3p, hsa-miR-4524b-5p

microRNA set: BTN3A3
